Bathing suit ichthyosis
Homo sapiens, Orphanet rare diseases and associated genes

Bathing suit ichthyosis (BSI) is a rare variant of autosomal recessive congenital ichthyosis (ARCI) characterized by the presence of large dark scales in specific areas of the body.

Identifier: ORPHA:100976
Parent terms: is a Autosomal recessive congenital ichthyosis

Associated genes (1):
- TGM1 (transglutaminase 1): disease-causing germline mutation(s), PMID:16968736 PMID:20301593
